PMC3412851-pone.0042377.s012.xls-103T Vs 103N up-Unnamed 11
Homo sapiens, Enrichr library Rummagene signatures

Study: PMC3412851
Set type: gene sets mined from supplementary tables of open-access papers
Resource: https://rummagene.com/

Labelled up (2024):
A4GALT, AAMDC, AAR2, AARSD1, ABCC3, ABCC9, ABCF2, ABCF2-H2BK1, ABCG2, ABI3, ABITRAM, ABT1, ACAN, ACBD6, ACE, ACOX3, ACTN1, ACTR10, ACYP1, ADA, ADAMTSL4, ADAP2, ADCY3, ADCY4, ADCY7,
ADGRL4, ADM, ADORA2A, ADORA3, ADPRS, ADSL, AEN, AFAP1L1, AGA, AGFG1, AHDC1, AHNAK, AIDA, AIF1, AIRE, AKAP12, AKR1C1, AKR1C2, AKR1C3, AKR1C4, ALDH1A3, ALDH3A2, ALDH7A1, ALDOC, ALKBH2,
ALKBH3, ALPK2, AMDHD2, AMOTL2, AMY1A, AMY1B, AMY1C, AMY2A, AMY2B, AMZ2, ANGPT2, ANGPTL4, ANKFY1, ANKHD1, ANKHD1-EIF4EBP3, ANKRD37, ANKRD39, ANO1, ANO6, ANXA1, ANXA2, ANXA2P2, ANXA4, ANXA5, AP1S2,
AP3S1, AP4B1, AP4S1, AP5Z1, APAF1, APH1B, APLN, APLNR, APOBEC3B, APOBEC3D, APOBEC3F, APOBEC3G, APOBEC3H, APOC1, ARC, ARFRP1, ARHGAP18, ARHGAP28, ARHGAP42, ARHGAP5, ARHGDIB, ARHGEF15, ARID2, ARID5B, ARL14EP,
ARL16, ARL2BP, ARL4A, ARL4C, ARL6IP5, ARMCX1, ARMCX6, ARPC1A, ARPC2, ARPC5, ARPC5L, ARVCF, ASIP, ASPRV1, ASTE1, ATF4, ATF7IP, ATG12, ATG16L2, ATOSB, ATP13A3, ATP2C1, ATP5PF, ATP8B2, ATRN,
AXL, B3GALT6, B3GNT2, B3GNT9, B4GALNT4, B9D2, BABAM2, BACE2, BAHCC1, BAIAP2, BASP1, BAX, BBS10, BBS7, BCKDK, BCL11A, BCL2, BCL6B, BECN1, BEND5, BEX3, BEX4, BFAR, BICD1, BID,
BIRC2, BLMH, BLOC1S3, BLTP3B, BLZF1, BMP2, BMP2K, BMP6, BMS1, BNIP2, BNIP3L, BOD1, BOD1L2, BPNT2, BST2, BTBD19, BTF3, BTF3L4, C1QA, C1QB, C1QC, C1QTNF5, C1R, C1RL, C1S,
C2CD4C, C3AR1, C7, CACUL1, CALCOCO2, CALCRL, CALD1, CALHM6, CALU, CAMK1D, CAMKK1, CAMKK2, CAMLG, CAP2, CAPZB, CARD10, CARD9, CASP1, CATSPER2, CATSPERZ, CAV2, CAVIN1, CAVIN3, CBFB, CBLN3,
CBR3, CBX3, CBY1, CCAR1, CCDC102A, CCDC127, CCDC184, CCDC28A, CCDC34, CCDC59, CCDC61, CCDC74A, CCDC74B, CCDC85A, CCDC85B, CCDC90B, CCDC91, CCDC9B, CCL20, CCN4, CCN5, CCND2, CCNJL, CCNL1, CCR10,
CCSER2, CCT2, CCT4, CD163, CD164L2, CD247, CD248, CD300A, CD34, CD36, CD40, CD44, CD59, CD63, CD9, CD93, CD99, CDA, CDC123, CDC14A, CDC14B, CDC14C, CDC16, CDC26, CDC27,
CDC37, CDC42EP3, CDK4, CDK7, CDKL3, CDON, CDR2L, CDV3, CEBPB, CELF1, CENPP, CEP170, CEP290, CEP68, CETN3, CFAP20, CFAP251, CFAP36, CFB, CFD, CFDP1, CFH, CFHR1, CFHR2, CFHR3,
CFHR4, CFLAR, CHIA, CHIC2, CHM, CHML, CHMP2A, CHST1, CHST12, CHST14, CHST2, CHST7, CHST8, CHTF18, CHTF8, CHTOP, CHURC1, CIB2, CKLF, CLASRP, CLDN14, CLDN22, CLEC12A, CLEC14A, CLEC1B,
CLIC1, CLNS1A, CMAS, CMC4, CMSS1, CNIH4, CNOT2, CNOT4, CNOT7, CNOT8, CNRIP1, CNTRL, COASY, COL15A1, COL1A1, COL1A2, COL22A1, COL23A1, COL4A1, COL5A2, COL5A3, COL6A2, COLEC11, COMT, COPA,
COPG1, COPS5, COPS6, COPZ2, COX4I2, COXFA4L2, CP, CPE, CPLANE1, CPLX1, CPNE7, CRBN, CRELD2, CREM, CRIP1, CRIP2, CRKL, CRLF1, CRNKL1, CROCC, CRTC3, CRYBB2, CRYGS, CSAD, CSF3R,
CSNK1A1, CSNK1G1, CSRNP1, CSRP2, CST6, CST7, CSTPP1, CTSC, CTSK, CTSL, CTSV, CTU2, CUTC, CUX2, CWC22, CXCL1, CXCL16, CXCL2, CXCL3, CXCR6, CYB561D1, CYB5R5, CYBRD1, CYGB, CYP2J2,
CYP2R1, CYTH2, CZIB, DAAM2, DARS1, DCBLD1, DCTN6, DCUN1D3, DCUN1D5, DDB2, DDIT4, DDRGK1, DDX1, DDX18, DDX27, DDX41, DDX47, DDX55, DDX6, DEGS1, DEK, DENND5A, DENR, DEPDC5, DEPP1,
DERPC, DGUOK, DIAPH2, DIP2A, DIPK2B, DLX4, DNAAF19, DNAAF5, DNAJA1, DNAJB12, DNAJB6, DNAJC13, DNAJC18, DNAJC22, DNAJC25, DNAJC25-GNG10, DNM1L, DNMT1, DNTTIP2, DOK1, DOK2, DOK3, DPCD, DPEP2, DPF2,
DPH5, DPM1, DPM2, DPP8, DPYD, DRAM1, DRAM2, DRD4, DSEL, DTD1, DTNBP1, DTWD1, DUSP1, DUSP12, DUSP14, DUSP6, DYNC1I2, DYNC1LI1, DZIP1L, EBF4, EBPL, ECM1, ECSCR, EEF1B2, EEF1D,
EFCAB7, EFCC1, EFEMP1, EFNA1, EFNA3, EFNB1, EFNB2, EGFL7, EGFL8, EGLN1, EGLN3, EHD2, EID1, EIF1AD, EIF2A, EIF2B2, EIF3D, EIF3H, EIF3I, EIF4A1, EIF4A2, ELF1, ELL, ELL2, ELMO1,
ELN, EMC2, EMC4, EMC7, EMC8, EMG1, EMILIN1, EMP3, ENO2, ENPEP, ENPP1, ENPP3, EOMES, EPHB6, EPOP, EPSTI1, ERAP1, ERCC1, ERCC3, ERGIC1, ERI2, ERICH1, ERLEC1, ESAM, EVA1C,
EWSR1, EXOC3L2, EXOC7, EXOSC10, EXOSC3, EXOSC5, EXOSC9, F13A1, F2R, F8, FABP5, FABP5P3, FADS1, FAM110D, FAM111A, FAM114A1, FAM133A, FAM133B, FAM156A, FAM156B, FAM162A, FAM162B, FAM167B, FAM174B, FAM219A,
FAM229B, FAM241A, FAM43A, FAM43B, FAM50A, FAM53B, FAM89A, FANCL, FANCM, FAP, FARS2, FARSB, FBLIM1, FBXL7, FBXO41, FCER1G, FCGR2A, FCGR2B, FCGR2C, FCHSD1, FCN1, FCN2, FDPS, FEM1C, FERMT2,
FERMT3, FGB, FGD6, FGF13, FGF8, FGFR4, FHIP2A, FHIP2B, FHL3, FIBP, FIGN, FIGNL1, FKBP11, FKBP1A, FKBP1C, FKBP7, FKBPL, FLCN, FLRT2, FLT1, FLT4, FN1, FN3KRP, FNDC1, FOLH1,
FOLH1B, FOLR2, FOLR3, FOXD2, FOXF1, FOXK1, FOXL1, FOXS1, FPR1, FPR2, FPR3, FRA10AC1, FRMD8, FRMD8P1, FRZB, FSCN1, FSTL1, FSTL3, FUNDC1, FUNDC2, FUT1, FUT4, FXR1, FXYD5, FYN,
FZD4, GABPB1, GAL3ST4, GALNT1, GBE1, GBGT1, GBP1, GBP2, GBP3, GBP5, GCNT1, GDF11, GFOD1, GFPT1, GGNBP2, GGT5, GIMAP1, GIMAP5, GIMAP7, GIPC1, GIT1, GIT2, GJA4, GJB2, GJC2,
GLA, GLE1, GLIPR1, GMFG, GMNN, GMPS, GNA15, GNAQ, GNG10, GNG11, GNG2, GOLGB1, GON4L, GORAB, GOSR2, GPALPP1, GPAT2, GPBP1, GPC1, GPC6, GPIHBP1, GPKOW, GPR146, GPR173, GPR20,
GPR26, GPR34, GPR4, GPSM1, GPX7, GRAP, GRAPL, GRB10, GRIK5, GRIN2D, GRPEL2, GSTCD, GSTT2, GSTT2B, GTF2A1L, GTF2B, GTF2E2, GTF2F1, GTF2F2, GUCA1B, GUCY1A1, GUCY1B1, GYG1, GZMB, GZMH,
H2AZ2, H2BC13, H2BC18, H2BC26, H2BC5, H4C1, H4C11, H4C12, H4C13, H4C14, H4C15, H4C16, H4C2, H4C3, H4C4, H4C5, H4C6, H4C8, H4C9, H6PD, HAS3, HAUS1, HAUS4, HAUS7, HCFC2,
HDAC11, HDAC3, HDGFL3, HECTD1, HELQ, HERPUD1, HEYL, HGF, HHEX, HHIPL1, HID1, HIGD1B, HIKESHI, HILPDA, HK2, HLA-DRB1, HLA-DRB3, HLA-DRB4, HLA-DRB5, HMBOX1, HMGB1, HMGN2, HMOX1, HNMT, HNRNPAB,
HNRNPDL, HNRNPH3, HOMER2, HOMER3, HOXC11, HOXD11, HOXD9, HP, HPF1, HPR, HRAS, HRCT1, HS3ST2, HSCB, HSP90AA1, HSP90AA4P, HSPA12A, HSPA12B, HSPA5, HSPB2, HTATIP2, HTRA3, HYI, IDS, IER5,
IFI27, IFI27L1, IFI27L2, IFI44, IFITM1, IFITM2, IFITM3, IFNAR2, IFNGR1, IFT172, IFT52, IGF1, IGFBP2, IGFBP5, IGLL1, IGLL5, IGSF21, IKBIP, IL10RB, IL18, IL1RAP, IL4R, IMPDH1, IMPDH2, INAFM1,
INKA1, INO80C, INPP5D, INSIG2, INTS10, INTS3, INTU, IRS2, IRX3, ISG15, ITGA1, ITGA5, ITGAM, ITPKB, ITSN1, JAM2, JAZF1, JMJD1C, JMJD6, JUN, KALRN, KANK3, KAT8, KATNBL1, KAZN,
KBTBD13, KBTBD2, KCNE3, KCNH3, KCNJ1, KCNK3, KCNN2, KCTD11, KCTD20, KCTD9, KDELR3, KDM2B, KDM4C, KHNYN, KIAA1143, KIF1B, KIF21B, KIF3A, KIF7, KIFBP, KIN, KLC1, KLF6, KLF9, KLHDC8B,
KLHL2, KLHL27, KLHL35, KMT2E, KNOP1, KPNA2, KRABD3, KRABD5, KRAS, KRTAP10-1, KRTAP10-10, KRTAP10-11, KRTAP10-12, KRTAP10-2, KRTAP10-3, KRTAP10-4, KRTAP10-5, KRTAP10-6, KRTAP10-8, KRTAP10-9, LAIR1, LAIR2, LAMA4, LAMA5, LAMB2,
LAMP2, LANCL2, LAPTM5, LARP7, LCAT, LDB2, LDHA, LEPR, LEPROTL1, LGALS1, LGALS3, LGALS9, LGALS9B, LGALS9C, LGI4, LGR6, LHFPL6, LIG3, LILRA1, LILRA2, LILRA3, LILRA4, LILRA6, LILRB1, LILRB2,
LILRB5, LIMK2, LIN37, LIPT1, LIX1L, LLPH, LMAN1, LMAN2, LMBR1L, LMNA, LMTK1, LOXL1, LPAR2, LPAR4, LPAR6, LPCAT1, LRCH1, LRG1, LRMDA, LRRC17, LRRC23, LRRC43, LRRC4B, LRRC8E, LRRFIP1,
LSM14A, LSM2, LSM6, LST1, LTA4H, LTBP1, LTBP2, LTBR, LUC7L, LUC7L3, LXN, LY96, LYAR, LZTS1, MACF1, MAFB, MAFK, MAGOH, MAGT1, MAMDC4, MAN2C1, MANBA, MAP1A, MAP1LC3B, MAP1LC3B2,
MAP1S, MAP3K20, MAP3K6, MAP4K4, MAP6, MAPK1, MAPK12, MAPKAPK5, MARCKSL1, MARK3, MASP1, MB, MBD2, MBD6, MCAM, MCUB, MDGA1, MDK, MDM2, MDP1, ME2, MEA1, MECP2, MECR, MED10,
MED26, MED27, MED30, MED4, MED6, MED8, MEF2D, MEGF6, MEIS1, MERTK, MESD, METAP1D, METAP2, METTL17, METTL22, METTL25, METTL26, METTL3, MEX3B, MFRP, MFSD11, MGP, MIB2, MICA, MICAL3,
MICALL1, MICB, MINDY2, MINDY3, MIS18A, MITD1, MIXL1, MLEC, MLH3, MLPH, MMD, MMP11, MMP19, MMP28, MMP7, MN1, MNAT1, MNDA, MOB2, MOB4, MPEG1, MPHOSPH8, MPIG6B, MPRIP, MPZL2,
MRNIP, MRPL11, MRPL22, MRPL35, MRPL55, MRPS31, MRTO4, MS4A4A, MS4A4E, MS4A6A, MS4A6E, MS4A7, MSH6, MSR1, MSX1, MT3, MTDH, MTF2, MTFP1, MTMR11, MTRF1L, MTSS1, MTSS2, MUS81, MVB12A,
MVB12B, MXD4, MXRA7, MYADM, MYBBP1A, MYCBP2, MYDGF, MYL12A, MYL12B, MYL6, MYLIP, MYLK, MYNN, MYOF, N4BP2L2, NAA38, NAAA, NAALADL1, NAB1, NACA, NACC2, NAE1, NAMPT, NANS, NAP1L1,
NCAN, NCAPH2, NCEH1, NCF4, NCK2, NCOR1, NDN, NDRG4, NDUFA12, NDUFS2, NDUFV3, NEDD9, NEFL, NEMF, NEURL1B, NFATC1, NFATC3, NFIL3, NFU1, NFX1, NGDN, NGFR, NIN, NKAP, NKAPD1,
NKD2, NKG7, NLGN2, NLRP1, NMB, NME1-NME2, NME2, NME2P1, NNMT, NOB1, NOL3, NOL4L, NOL9, NOP16, NOP56, NOP58, NOPCHAP1, NOSTRIN, NOTCH3, NOTCH4, NOVA2, NPC2, NPDC1, NPFF, NPM1,
NR1H3, NR2C1, NR2C2AP, NR2F1, NRARP, NRDC, NRGN, NRIP2, NRM, NRN1L, NRP1, NRP2, NRROS, NSMCE2, NSRP1, NTAN1, NTPCR, NUCB2, NUCKS1, NUDCD2, NUDT1, NUMBL, NUPR1, NUS1, NXNL2,
OAS1, OAS2, OAZ2, OBSCN, ODAD3, ODF2, OFD1, OLFM1, OLFM2, OLFML2A, OLFML3, ORAI1, ORAI3, ORC3, ORC5, ORMDL1, OS9, OSBPL7, OSER1, OSGEP, OSMR, OSTF1, OTOA, P3H1, P3H4,
P4HA2, PABIR3, PABPC4, PABPC4L, PACRGL, PACS2, PAF1, PAIP2, PAK1IP1, PAK2, PALB2, PALMD, PAM, PAQR4, PARD3, PARK7, PARL, PARP9, PARVA, PAX2, PBDC1, PCDH12, PCDH17, PCDHA7, PCDHA9,
PCDHB10, PCDHB13, PCDHB14, PCDHB16, PCDHB2, PCDHB3, PCDHB4, PCDHB6, PCDHB8, PCDHB9, PCED1A, PCID2, PCOLCE, PCSK6, PCYOX1L, PDCD6, PDCD7, PDCL, PDE4DIP, PDE7A, PDGFB, PDIA5, PDLIM1, PDLIM7, PDP1,
PDZD2, PEA15, PEAR1, PECAM1, PELI1, PELO, PER1, PES1, PF4, PF4V1, PFDN5, PFKP, PGAM1, PGAM4, PGAP4, PGF, PGGHG, PGK1, PGR, PGRMC2, PHAX, PHETA2, PHF14, PHF20L1, PHF3,
PHLDA1, PHLDA2, PHLDA3, PHYKPL, PIAS2, PIBF1, PIGB, PIGC, PIGF, PIGL, PIGP, PIGZ, PIN4, PKD1L2, PKN3, PLA1A, PLA2G4C, PLA2G4F, PLAAT3, PLAC8L1, PLAT, PLAUR, PLBD1, PLCD3, PLCXD3,
PLCZ1, PLEK2, PLEKHH3, PLEKHM2, PLIN2, PLK3, PLOD1, PLP2, PLPP1, PLPP3, PLSCR1, PLSCR3, PLVAP, PLXDC1, PLXDC2, PLXNA2, PLXNA3, PLXND1, PML, PMP22, PNCK, PODN, POF1B, POFUT1, POFUT4,
POLB, POLD1, POLG, POLG2, POLR1C, POLR1D, POLR1F, POLR1H, POLR2G, POLR3C, POLR3GL, POMP, PON2, POP4, POSTN, POU5F1, POU5F1B, PPFIBP1, PPIB, PPIC, PPIE, PPM1B, PPM1F, PPP1R3B, PPP1R3C,
PPP1R3G, PPP1R7, PPP1R9B, PPP2CA, PPP2R1B, PPP2R2A, PPP2R5C, PPTC7, PPWD1, PRAF2, PRB1, PRB2, PRB3, PRB4, PRDM15, PRDM4, PRDX4, PRH1, PRH2, PRICKLE2, PRKCSH, PRMT2, PROCR, PROS1, PRPF3,
PRPF4, PRRC1, PRRT1, PRRX2, PRSS23, PRSS53, PSIP1, PSMA1, PSMA6, PSMB1, PSMB10, PSMB7, PSMB8, PSMB9, PSMC1, PSMD1, PSMD10, PSMD4, PSMG2, PTEN, PTGER2, PTGER3, PTGES3L-AARSD1, PTGIR, PTGS1,
PTP4A2, PTP4A3, PTPN2, PTPRU, PWP1, PWWP2A, PYCARD, PYHIN1, QPCTL, QRFPR, RAB13, RAB14, RAB1A, RAB24, RAB31, RAB33A, RAB37, RAB40A, RAB40AL, RAB40B, RAB42, RAB4A, RAB6A, RAB6B, RAB6C,
RAB6D, RAB9B, RABGGTB, RABL2A, RABL2B, RAD51C, RAI1, RALA, RAMP1, RAMP2, RAMP3, RANBP1, RANBP2, RAP2A, RAP2B, RAPH1, RARRES2, RARS1, RARS2, RASAL2, RASAL3, RASD2, RASGRF1, RASIP1, RASL10B,
RASL12, RBIS, RBM19, RBM5, RBM7, RBMS1, RBMS3, RBMX, RBP7, RBPJ, RBPMS, RC3H2, RCC2, RCSD1, RDX, RELB, RELL1, REP15, RERG, RESF1, RFC2, RFK, RFLNB, RGCC, RGS1,
RGS12, RGS16, RGS3, RGS5, RGS9, RHBDF1, RHOB, RHOJ, RHOQ, RHOU, RHOV, RILPL2, RIMBP3, RIMBP3B, RIMBP3C, RIOK2, RIPK3, RIT1, RMC1, RNASE1, RNASE6, RNASEH2B, RNASET2, RND1, RND3,
RNF112, RNF113A, RNF115, RNF149, RNF170, RNF181, RNF213, RNF25, RNF7, RNFT2, RNMT, RNPS1, RO60, ROBO4, ROM1, ROR2, RP9, RPA2, RPAIN, RPF2, RPGR, RPL13, RPL14, RPL17, RPL23A,
RPL27, RPL3, RPL31, RPL32, RPL34, RPL35A, RPL38, RPL39L, RPL7L1, RPL9, RPLP0, RPLP0P6, RPS14, RPS15A, RPS27L, RPS29, RPS4X, RPS6KA1, RPS6KA3, RRAD, RRAGC, RRP1, RRS1, RSF1, RSL1D1,
RSU1, RTCA, RTF2, RTL8A, RTL8B, RTL8C, RUFY3, RUNX2, RXRA, S100A16, S100A3, S100A4, S100A8, S100A9, S100PBP, S1PR1, S1PR2, S1PR3, SAE1, SALL2, SAMD4B, SAMD8, SAMHD1, SAMM50, SAMSN1,
SANBR, SAP30, SARAF, SARNP, SAT1, SAV1, SBDS, SBSPON, SCAF11, SCARB1, SCARB2, SCFD2, SCGB1A1, SCGB3A1, SCGN, SCLT1, SCNM1, SCO2, SDC3, SDCCAG8, SEC14L1, SEC22A, SEC31A, SEC61A2, SEC61G,
SELENOF, SEMA3D, SEMA3F, SEMA4C, SEMA5B, SEMA6B, SEPTIN8, SERINC3, SERPINA1, SERPINA3, SERPINB1, SERPINB6, SERPINF1, SERPING1, SERPINH1, SERTAD1, SETDB1, SEZ6L2, SF3A3, SF3B3, SFPQ, SFSWAP, SFXN3, SGCB, SGCE,
SGIP1, SGSH, SH2B3, SH3BGRL, SH3GL1, SH3GLB1, SH3PXD2B, SH3TC1, SHC2, SHMT2, SHROOM2, SIDT2, SIGLEC1, SIGLEC14, SIGLEC24P, SIGLEC5, SIGLECL1, SIRPA, SIVA1, SIX5, SKI, SKIC3, SLA2, SLC10A7, SLC12A2,
SLC15A3, SLC15A4, SLC22A10, SLC22A25, SLC22A9, SLC25A13, SLC25A14, SLC25A36, SLC25A37, SLC27A1, SLC27A3, SLC29A2, SLC2A14, SLC2A3, SLC35A2, SLC35E1, SLC35E3, SLC38A6, SLC46A3, SLC52A1, SLC52A2, SLC9A7, SLCO3A1, SLCO5A1, SLITRK6,
SMAD7, SMARCD2, SMIM3, SMIM7, SMN1, SMN2, SMUG1, SMYD2, SNAI1, SNAI3, SNAPC1, SNF8, SNPH, SNRNP48, SNRPA, SNRPA1, SNRPD2, SNRPD3, SNX1, SNX2, SNX8, SOCS3, SOCS6, SOD2, SOHLH1,
SON, SOWAHD, SOX17, SOX18, SOX4, SOX6, SOX7, SP100, SP110, SP140, SP140L, SPAG4, SPARC, SPARCL1, SPATS1, SPATS2, SPATS2L, SPCS3, SPDL1, SPG7, SPN, SPOCD1, SPOCK2, SPRR2A, SPRR2B,
SPRR2D, SPRR2E, SPRR2F, SPRR2G, SPRY1, SPRYD7, SPSB1, SQOR, SRBD1, SRD5A3, SRGAP2, SRGN, SRI, SRP72, SRPX, SRRM1, SRRM2, SRSF10, SRSF11, SRSF3, SRSF9, SRXN1, SSBP1, SSBP2, SSH1,
SSH2, SSPN, SSTR2, ST6GALNAC3, ST6GALNAC6, ST7L, STAC3, STAG2, STAMBPL1, STARD13, STAT2, STK32C, STMN2, STMN3, STN1, STOML1, STON1, STON1-GTF2A1L, STX12, STX8, SUFU, SULT1C3, SULT1C4, SUPT20H, SUPT7L,
SVBP, SVOPL, SWI5, SYCE1, SYDE1, SYF2, SYNCRIP, SYNPO, SYNPO2, TACC1, TAF1, TAF1D, TAF1L, TAF8, TAMALIN, TAOK3, TAP2, TATDN1, TBC1D2, TBC1D25, TBCC, TBK1, TBPL1, TBX2, TBX5,
TBXAS1, TC2N, TCEAL3, TCEAL5, TCEAL8, TCEAL9, TCL1B, TCTN1, TDRD6, TECPR1, TECPR2, TEFM, TENT5A, TERF1, TEX29, TFPI, TFPT, TGFBI, TGM2, TGOLN2, THBD, THBS4, THEMIS2, THG1L, THOC6,
THYN1, TICAM1, TIMMDC1, TIMP1, TINF2, TIPE2, TIPRL, TLCD2, TLE3, TLR4, TM4SF1, TM6SF1, TMA16, TMBIM1, TMCC3, TMED9, TMEM119, TMEM121, TMEM127, TMEM132A, TMEM165, TMEM18, TMEM185A, TMEM204, TMEM219,
TMEM229B, TMEM233, TMEM263, TMEM268, TMEM39A, TMEM45A, TMEM50A, TMEM54, TMEM87A, TMEM88, TMEM91, TMEM92, TMOD2, TMSB10, TNFAIP8, TNFRSF10A, TNFRSF10B, TNFRSF10C, TNFRSF10D, TNFRSF4, TNFSF12, TNFSF12-TNFSF13, TNFSF13B, TNK2, TOP1,
TOR4A, TPI1, TPM1, TPM2, TPM3, TPPP3, TPSAB1, TPSB2, TPTE, TPTE2, TRA2B, TRADD, TRAF2, TRAPPC2L, TRIAP1, TRIB3, TRIL, TRIM23, TRIM34, TRIM46, TRIM6, TRIM65, TRIOBP, TRIP4, TRIP6,
TRO, TRPM2, TRPM5, TRPV2, TSC22D1, TSC22D3, TSHZ3, TSLIG3C, TSPAN11, TSPAN9, TSPO2, TSPYL2, TSSC4, TTC1, TTC27, TTC9C, TTLL11, TUBA1A, TUBA1B, TUBB3, TUBB6, TULP3, TUSC3, TWF2, TWIST1,
TWIST2, TXNDC12, TXNDC15, TYROBP, U2AF1, U2AF1L4, UBA2, UBA3, UBA6, UBAC2, UBAP2L, UBC, UBE2B, UBE2C, UBE2D2, UBE2L6, UBE2Q1, UBR1, UCN, UFC1, UFD1, UGCG, UGP2, UIMC1, UPF2,
USE1, USP18, USP22, USP40, USP41P, USP47, USP48, USP7, USP9X, UTP11, UTP6, UTY, VAMP4, VAMP5, VCF1, VDAC3, VEGFA, VEGFC, VGLL4, VILL, VIRMA, VKORC1, VMA21, VOPP1, VPS18,
VPS29, VPS33B, VPS45, VSIG2, VSIG4, VTI1A, VWF, WASF2, WASHC3, WBP4, WDR20, WDR26, WDR33, WDR41, WDR43, WDR54, WDR70, WDR82, WDR86, WFDC10A, WFDC10B, WNT6, WTIP, XPOT, XRCC1,
XRCC6, XYLT2, YAE1, YAF2, YARS2, YBX3, YIF1B, YLPM1, YWHAB, YWHAH, YY1, YY1AP1, YY2, ZBTB1, ZBTB2, ZBTB33, ZBTB45, ZBTB6, ZC3H10, ZCCHC10, ZCCHC24, ZCRB1, ZDHHC2, ZDHHC21, ZFAND2A,
ZFP36, ZFP91, ZFYVE21, ZFYVE27, ZMAT3, ZNF22, ZNF235, ZNF24, ZNF250, ZNF251, ZNF260, ZNF267, ZNF335, ZNF394, ZNF395, ZNF419, ZNF431, ZNF436, ZNF451, ZNF462, ZNF469, ZNF521, ZNF524, ZNF526, ZNF551,
ZNF609, ZNF622, ZNF638, ZNF644, ZNF646, ZNF689, ZNF7, ZNF703, ZNF764, ZNF768, ZNF773, ZNF780A, ZNF780B, ZNF836, ZNF841, ZPR1, ZRANB1, ZRANB2, ZRSR2, ZRSR2P1, ZSWIM4, ZSWIM7, ZXDA, ZXDB
